# small mandibular condyloid process

Organism: Mus musculus
Source: Mouse Genome Informatics, Mammalian Phenotype annotations of single-gene genotypes

reduced size of the round bump of bone and constricted neck portion that arises from the upper surface of the mandibular ramus (perpendicular portion) and articulates with the articular disk of the temporomandibular joint

Genes whose perturbation gives this phenotype (7):
- Br (brachyrrhine): Br/Br<+> PMID:8379293
- Cacna1s (calcium channel, voltage-dependent, L type, alpha 1S subunit): Cacna1s<mdg>/Cacna1s<mdg> PMID:14300095
- Ednra (endothelin receptor type A): Ednra<tm6(Edn1)Hku>/Ednra<+> PMID:19017795
- Gli2 (GLI-Kruppel family member GLI2): Gli2<tm1Alj>/Gli2<tm1Alj> PMID:19815519
- Prkra (protein kinase, interferon inducible double stranded RNA dependent activator): Prkra<rep>/Prkra<rep> PMID:22194846; Prkra<tm1Gcs>/Prkra<tm1Gcs> PMID:22194846
- Rspo2 (R-spondin 2): Rspo2<tm1Nuv>/Rspo2<tm1Nuv> PMID:21237142
- Tgfb2 (transforming growth factor, beta 2): Tgfb2<tm1Doe>/Tgfb2<tm1Doe> PMID:9217007

Further genes annotated to more specific terms (3):
- Dlx6 (distal-less homeobox 6)
- Trps1 (transcriptional repressor GATA binding 1)
- Zeb1 (zinc finger E-box binding homeobox 1)

Identifier: MP:0030258
Synonyms: decreased mandibular condyloid process size; reduced mandibular condyloid process size; small mandibular condylar process
Parent terms: is a abnormal mandibular condyloid process morphology
Child terms with annotated genes: mandibular condyloid process hypoplasia (3)
